# distended ileum

Organism: Mus musculus
Source: Mouse Genome Informatics, Mammalian Phenotype annotations of single-gene genotypes

an expansion in the volume of the portion of the small intestine that extends from the jejunum to the colon, as by stretching or distention

Genes whose perturbation gives this phenotype (7):
- Ret (ret proto-oncogene): Ret<tm3.1(RET)Jmi>/Ret<+> PMID:15469971
- Kit (Kit proto-oncogene receptor tyrosine kinase): Kit<tm2Bsm>/Kit<+> PMID:12754375; Kit<tm1Bpr>/Kit<tm1Bpr> PMID:16061643; Kit<tm1Shta>/Kit<tm1Shta> PMID:18098338
- Dennd5b (DENN domain containing 5B): Dennd5b<em1Smgo>/Dennd5b<em1Smgo> PMID:30837651
- Fermt1 (fermitin family member 1): Fermt1<tm1Ref>/Fermt1<tm1Ref> PMID:19057668
- Id2 (inhibitor of DNA binding 2): Id2<tm1Yyk>/Id2<tm1Yyk> PMID:10067894
- Trp73 (transformation related protein 73): Trp73<tm1Fmc>/Trp73<tm1Fmc> PMID:10716451
- Tlx2 (T cell leukemia, homeobox 2): Tlx2<tm1Sjk>/Tlx2<tm1Sjk> PMID:9176491

Identifier: MP:0009485
Synonyms: dilated ileum; ileal distension; mega-ileum; swollen ileum
Parent terms: is a abnormal ileum morphology; is a dilated small intestine
